# GDC-0276

Organism: Homo sapiens
Source: Probes & Drugs

Targets (9):
- SCN1A (sodium voltage-gated channel alpha subunit 1): biochemical pActivity 7.96; cellular pActivity 7.96
- SCN1B (sodium voltage-gated channel beta subunit 1): cellular pActivity 7.29
- SCN2A (sodium voltage-gated channel alpha subunit 2): biochemical pActivity 7.7; cellular pActivity 7.71
- SCN2B (sodium voltage-gated channel beta subunit 2): cellular pActivity 7.29
- SCN4A (sodium voltage-gated channel alpha subunit 4): cellular pActivity 8.07
- SCN5A (sodium voltage-gated channel alpha subunit 5): biochemical pActivity 7.31; cellular pActivity 7.29
- SCN7A (sodium voltage-gated channel alpha subunit 7): cellular pActivity 8.96
- SCN8A (sodium voltage-gated channel alpha subunit 8): biochemical pActivity 6.32; cellular pActivity 6.32
- SCN9A (sodium voltage-gated channel alpha subunit 9): biochemical pActivity 9.4; cellular pActivity 9.4
